N-terminal protein amino acid acetylation
Mus musculus, miEAA, miRPathDB GO Biological process mature

microRNAs (4):
mmu-miR-207, mmu-miR-337-3p, mmu-miR-344-3p, mmu-miR-344c-3p
